Organism: Homo sapiens
Source: TFLink, small- and large-scale evidence (part 1 of 5)

Targets (15358):
A1BG, A1CF, A2M, A2ML1, A3GALT2, A4GALT, AAAS, AACS, AADAT, AAGAB, AAK1, AAMDC, AAMP, AANAT, AAR2, AARS1, AARS2, AARSD1, AASDH, AASDHPPT, AASS, AATF, ABAT, ABCA1, ABCA10,
ABCA2, ABCA3, ABCA4, ABCA5, ABCA6, ABCA7, ABCA9, ABCB1, ABCB10, ABCB6, ABCB7, ABCB8, ABCB9, ABCC1, ABCC10, ABCC11, ABCC12, ABCC2, ABCC3, ABCC4, ABCC5, ABCC6, ABCD1, ABCD2, ABCD3,
ABCD4, ABCE1, ABCF1, ABCF2, ABCF3, ABCG1, ABCG2, ABCG4, ABCG5, ABHD1, ABHD10, ABHD11, ABHD12, ABHD13, ABHD14A, ABHD14A-ACY1, ABHD14B, ABHD15, ABHD16A, ABHD17A, ABHD17B, ABHD17C, ABHD18, ABHD2, ABHD3,
ABHD4, ABHD5, ABHD6, ABHD8, ABI1, ABI2, ABI3, ABI3BP, ABITRAM, ABL1, ABL2, ABLIM1, ABLIM2, ABLIM3, ABR, ABRACL, ABRAXAS1, ABRAXAS2, ABT1, ABTB1, ABTB2, ABTB3, ACAA1, ACAA2, ACACA,
ACACB, ACAD10, ACAD11, ACAD8, ACAD9, ACADM, ACADS, ACADSB, ACADVL, ACAN, ACAP1, ACAP2, ACAP3, ACAT1, ACAT2, ACBD3, ACBD4, ACBD5, ACBD6, ACBD7, ACCS, ACD, ACE, ACER1, ACER2,
ACER3, ACHE, ACIN1, ACKR1, ACKR2, ACKR3, ACLY, ACO1, ACO2, ACOT1, ACOT11, ACOT12, ACOT13, ACOT2, ACOT4, ACOT7, ACOT8, ACOT9, ACOX1, ACOX2, ACOX3, ACOXL, ACP1, ACP2, ACP3,
ACP6, ACP7, ACRBP, ACSF2, ACSF3, ACSL1, ACSL3, ACSL4, ACSL5, ACSL6, ACSM1, ACSM3, ACSS1, ACSS2, ACSS3, ACTA1, ACTA2, ACTB, ACTG1, ACTL10, ACTL6A, ACTL6B, ACTL7A, ACTL8, ACTMAP,
ACTN1, ACTN2, ACTN3, ACTN4, ACTR10, ACTR1A, ACTR1B, ACTR2, ACTR3, ACTR3B, ACTR3C, ACTR5, ACTR6, ACTR8, ACTRT3, ACVR1, ACVR1B, ACVR1C, ACVR2A, ACVR2B, ACVRL1, ACY1, ACY3, ACYP1, ACYP2,
ADA, ADA2, ADAD1, ADAM10, ADAM11, ADAM12, ADAM15, ADAM17, ADAM19, ADAM22, ADAM23, ADAM28, ADAM29, ADAM32, ADAM8, ADAM9, ADAMDEC1, ADAMTS1, ADAMTS10, ADAMTS12, ADAMTS14, ADAMTS15, ADAMTS16, ADAMTS17, ADAMTS18,
ADAMTS19, ADAMTS2, ADAMTS20, ADAMTS3, ADAMTS4, ADAMTS5, ADAMTS6, ADAMTS7, ADAMTS9, ADAMTSL1, ADAMTSL3, ADAMTSL4, ADAMTSL5, ADAP1, ADAP2, ADAR, ADARB1, ADARB2, ADAT1, ADAT2, ADAT3, ADCK1, ADCK2, ADCK5, ADCY1,
ADCY2, ADCY3, ADCY4, ADCY5, ADCY6, ADCY7, ADCY8, ADCY9, ADCYAP1, ADCYAP1R1, ADD1, ADD2, ADD3, ADGB, ADGRA1, ADGRA2, ADGRA3, ADGRB1, ADGRB2, ADGRB3, ADGRD2, ADGRE2, ADGRE3, ADGRE5, ADGRF1,
ADGRF2P, ADGRF3, ADGRF4, ADGRF5, ADGRG1, ADGRG2, ADGRG3, ADGRG6, ADGRL1, ADGRL2, ADGRL3, ADGRL4, ADGRV1, ADH5, ADH6, ADHFE1, ADI1, ADIPOQ, ADIPOR1, ADIPOR2, ADIRF, ADISSP, ADK, ADM, ADM2,
ADM5, ADNP, ADNP2, ADO, ADORA1, ADORA2A, ADORA2B, ADPGK, ADPRH, ADPRHL1, ADPRM, ADPRS, ADRA1A, ADRA1B, ADRA1D, ADRA2A, ADRA2B, ADRA2C, ADRB1, ADRM1, ADSL, ADSS1, ADSS2, ADTRP, AEBP1,
AEBP2, AEN, AFAP1, AFAP1L1, AFAP1L2, AFDN, AFF1, AFF4, AFG1L, AFG2A, AFG2B, AFG3L2, AFMID, AFTPH, AGA, AGAP1, AGAP2, AGAP3, AGBL1, AGBL2, AGBL3, AGBL4, AGBL5, AGFG1, AGFG2,
AGGF1, AGK, AGL, AGMAT, AGO1, AGO2, AGO3, AGO4, AGPAT1, AGPAT2, AGPAT3, AGPAT4, AGPAT5, AGPS, AGR2, AGR3, AGRN, AGRP, AGT, AGTPBP1, AGTR1, AGTRAP, AGXT, AGXT2, AHCTF1,
AHCY, AHCYL1, AHCYL2, AHDC1, AHI1, AHNAK, AHNAK2, AHR, AHRR, AHSA1, AHSA2P, AHSG, AIDA, AIF1L, AIFM1, AIFM2, AIFM3, AIG1, AIMP1, AIMP2, AIP, AIPL1, AIRIM, AJM1, AJUBA,
AK1, AK2, AK3, AK4, AK5, AK6, AK7, AK8, AK9, AKAIN1, AKAP1, AKAP10, AKAP11, AKAP12, AKAP13, AKAP17A, AKAP19, AKAP3, AKAP5, AKAP6, AKAP7, AKAP8, AKAP8L, AKAP9, AKIP1,
AKIRIN1, AKIRIN2, AKNA, AKNAD1, AKR1A1, AKR1B1, AKR1B10, AKR1B15, AKR1C1, AKR1C2, AKR1C3, AKR1D1, AKR7A2, AKT1, AKT1S1, AKT2, AKT3, AKTIP, ALAD, ALAS1, ALAS2, ALB, ALCAM, ALDH16A1, ALDH18A1,
ALDH1A1, ALDH1A2, ALDH1A3, ALDH1B1, ALDH1L1, ALDH1L2, ALDH2, ALDH3A1, ALDH3A2, ALDH3B1, ALDH3B2, ALDH4A1, ALDH5A1, ALDH6A1, ALDH7A1, ALDH9A1, ALDOA, ALDOB, ALDOC, ALG1, ALG10, ALG10B, ALG11, ALG12, ALG13,
ALG14, ALG1L1P, ALG2, ALG3, ALG5, ALG6, ALG8, ALG9, ALK, ALKAL1, ALKAL2, ALKBH1, ALKBH2, ALKBH3, ALKBH4, ALKBH5, ALKBH6, ALKBH7, ALKBH8, ALLC, ALMS1, ALOX12, ALOX12B, ALOX15, ALOX5,
ALOXE3, ALPK1, ALPK2, ALPL, ALS2, ALS2CL, ALX1, ALX4, ALYREF, AMACR, AMBP, AMBRA1, AMD1, AMDHD1, AMDHD2, AMER1, AMER3, AMFR, AMH, AMHR2, AMIGO1, AMIGO2, AMIGO3, AMMECR1, AMMECR1L,
AMN, AMN1, AMOT, AMOTL1, AMOTL2, AMPD2, AMPD3, AMPH, AMT, AMY2B, AMZ2, ANAPC1, ANAPC10, ANAPC11, ANAPC13, ANAPC15, ANAPC16, ANAPC2, ANAPC4, ANAPC5, ANAPC7, ANG, ANGEL1, ANGEL2, ANGPT2,
ANGPTL1, ANGPTL2, ANGPTL3, ANGPTL4, ANGPTL6, ANGPTL7, ANGPTL8, ANK1, ANK2, ANK3, ANKAR, ANKDD1A, ANKDD1B, ANKEF1, ANKFY1, ANKH, ANKHD1, ANKHD1-EIF4EBP3, ANKIB1, ANKLE1, ANKLE2, ANKMY1, ANKMY2, ANKRA2, ANKRD1,
ANKRD10, ANKRD11, ANKRD12, ANKRD13A, ANKRD13B, ANKRD13C, ANKRD13C-DT, ANKRD13D, ANKRD16, ANKRD17, ANKRD18A, ANKRD18B, ANKRD2, ANKRD20A4P, ANKRD22, ANKRD23, ANKRD24, ANKRD26, ANKRD27, ANKRD28, ANKRD29, ANKRD31, ANKRD33, ANKRD33B, ANKRD34A,
ANKRD34B, ANKRD35, ANKRD36, ANKRD36B, ANKRD36C, ANKRD37, ANKRD39, ANKRD40, ANKRD40CL, ANKRD42, ANKRD44, ANKRD45, ANKRD46, ANKRD49, ANKRD50, ANKRD52, ANKRD53, ANKRD54, ANKRD55, ANKRD6, ANKRD60, ANKRD62, ANKRD63, ANKRD65, ANKRD7,
ANKRD9, ANKS1A, ANKS1B, ANKS3, ANKS4B, ANKS6, ANKUB1, ANKZF1, ANLN, ANO10, ANO2, ANO3, ANO4, ANO5, ANO6, ANO7, ANO8, ANO9, ANOS1, ANP32A, ANP32B, ANP32E, ANPEP, ANTKMT, ANTXR1,
ANTXR2, ANTXRL, ANXA1, ANXA11, ANXA13, ANXA2, ANXA2R, ANXA3, ANXA4, ANXA5, ANXA6, ANXA7, ANXA9, AOC2, AOC3, AOPEP, AOX1, AP1AR, AP1B1, AP1G1, AP1G2, AP1M1, AP1M2, AP1S1, AP1S2,
AP1S3, AP2A1, AP2A2, AP2B1, AP2M1, AP2S1, AP3B1, AP3B2, AP3D1, AP3M1, AP3M2, AP3S1, AP3S2, AP4B1, AP4E1, AP4M1, AP4S1, AP5B1, AP5M1, AP5S1, AP5Z1, APAF1, APBA1, APBA2, APBA3,
APBB1, APBB2, APBB3, APC, APC2, APCDD1, APCDD1L, APEH, APELA, APEX1, APEX2, APH1A, APH1B, API5, APIP, APLF, APLN, APLP1, APLP2, APMAP, APOA1, APOA2, APOA5, APOB, APOBEC3B,
APOBEC3C, APOBEC3D, APOBEC3H, APOC1, APOC2, APOC3, APOC4, APOE, APOH, APOL1, APOL2, APOL3, APOL4, APOL6, APOLD1, APOM, APOO, APOOL, APP, APPBP2, APPL1, APPL2, APRT, APTX, AQP10,
AQP11, AQP3, AQP5, AQP6, AQR, AR, ARAF, ARAP1, ARAP2, ARAP3, ARB2A, ARC, ARCN1, AREG, AREL1, ARF1, ARF3, ARF4, ARF5, ARF6, ARFGAP1, ARFGAP2, ARFGAP3, ARFGEF1, ARFGEF2,
ARFGEF3, ARFIP1, ARFIP2, ARFRP1, ARG2, ARGLU1, ARHGAP1, ARHGAP10, ARHGAP11A, ARHGAP11B, ARHGAP12, ARHGAP15, ARHGAP17, ARHGAP18, ARHGAP19, ARHGAP20, ARHGAP21, ARHGAP22, ARHGAP23, ARHGAP24, ARHGAP25, ARHGAP26, ARHGAP27, ARHGAP28, ARHGAP29,
ARHGAP31, ARHGAP32, ARHGAP33, ARHGAP35, ARHGAP4, ARHGAP40, ARHGAP42, ARHGAP44, ARHGAP45, ARHGAP5, ARHGAP8, ARHGAP9, ARHGDIA, ARHGDIB, ARHGDIG, ARHGEF1, ARHGEF10, ARHGEF10L, ARHGEF11, ARHGEF12, ARHGEF15, ARHGEF16, ARHGEF17, ARHGEF18, ARHGEF19,
ARHGEF2, ARHGEF25, ARHGEF26, ARHGEF28, ARHGEF3, ARHGEF33, ARHGEF37, ARHGEF39, ARHGEF4, ARHGEF40, ARHGEF5, ARHGEF6, ARHGEF7, ARID1A, ARID1B, ARID2, ARID3A, ARID3B, ARID3C, ARID4A, ARID4B, ARID5A, ARID5B, ARIH1, ARIH2,
ARIH2OS, ARK2N, ARL1, ARL10, ARL11, ARL13B, ARL14, ARL14EP, ARL15, ARL16, ARL2, ARL2-SNX15, ARL2BP, ARL3, ARL4A, ARL4C, ARL4D, ARL5A, ARL5B, ARL6, ARL6IP1, ARL6IP4, ARL6IP5, ARL6IP6, ARL8A,
ARL8B, ARLN, ARMC1, ARMC10, ARMC12, ARMC2, ARMC3, ARMC5, ARMC6, ARMC7, ARMC8, ARMC9, ARMCX1, ARMCX2, ARMCX3, ARMCX4, ARMCX5, ARMCX6, ARMH1, ARMH2, ARMH3, ARMH4, ARNT, ARNT2, ARPC1A,
ARPC1B, ARPC2, ARPC3, ARPC4, ARPC4-TTLL3, ARPC5, ARPC5L, ARPIN, ARPIN-AP3S2, ARPP19, ARPP21, ARRB1, ARRB2, ARRDC1, ARRDC2, ARRDC3, ARRDC4, ARSA, ARSB, ARSD, ARSG, ARSJ, ARSK, ARSL, ART1,
ART3, ART4, ART5, ARTN, ARV1, ARVCF, ARX, AS3MT, ASAH1, ASAH2B, ASAP1, ASAP2, ASAP3, ASB1, ASB13, ASB16, ASB3, ASB4, ASB5, ASB6, ASB7, ASB8, ASB9, ASCC1, ASCC2,
ASCC3, ASCL2, ASCL5, ASDURF, ASF1A, ASF1B, ASGR1, ASH1L, ASH2L, ASIC1, ASIC2, ASIC3, ASIC4, ASIP, ASL, ASMTL, ASNS, ASNSD1, ASPH, ASPHD1, ASPHD2, ASPM, ASPNAT, ASPSCR1, ASRGL1,
ASS1, ASTE1, ASTL, ASTN1, ASTN2, ASXL1, ASXL2, ASXL3, ATAD1, ATAD2, ATAD2B, ATAD3A, ATAD3B, ATAD3C, ATAD5, ATAT1, ATCAY, ATE1, ATF1, ATF2, ATF3, ATF4, ATF5, ATF6, ATF6B,
ATF7, ATF7-NPFF, ATF7IP, ATF7IP2, ATG10, ATG101, ATG12, ATG13, ATG14, ATG16L1, ATG16L2, ATG2A, ATG2B, ATG3, ATG4A, ATG4B, ATG4C, ATG4D, ATG5, ATG7, ATG9A, ATG9B, ATIC, ATL1, ATL2,
ATL3, ATM, ATMIN, ATN1, ATOH1, ATOH8, ATOSA, ATOSB, ATOX1, ATP10A, ATP10B, ATP10D, ATP11A, ATP11B, ATP11C, ATP12A, ATP13A1, ATP13A2, ATP13A3, ATP13A4, ATP1A1, ATP1A3, ATP1B1, ATP1B3, ATP23,
ATP2A1, ATP2A2, ATP2A3, ATP2B1, ATP2B2, ATP2B4, ATP2C1, ATP2C2, ATP5F1A, ATP5F1B, ATP5F1C, ATP5F1D, ATP5F1E, ATP5IF1, ATP5MC1, ATP5MC2, ATP5MC3, ATP5ME, ATP5MF, ATP5MF-PTCD1, ATP5MG, ATP5MJ, ATP5MK, ATP5PB, ATP5PD,
ATP5PF, ATP5PO, ATP6AP1, ATP6AP1L, ATP6AP2, ATP6V0A1, ATP6V0A2, ATP6V0B, ATP6V0C, ATP6V0D1, ATP6V0D2, ATP6V0E1, ATP6V0E2, ATP6V1A, ATP6V1B1, ATP6V1B2, ATP6V1C1, ATP6V1C2, ATP6V1D, ATP6V1E1, ATP6V1E2, ATP6V1F, ATP6V1G1, ATP6V1G2, ATP6V1G2-DDX39B,
ATP6V1H, ATP7A, ATP7B, ATP8A1, ATP8A2, ATP8B1, ATP8B2, ATP8B3, ATP8B4, ATP9A, ATP9B, ATPAF1, ATPAF2, ATPSCKMT, ATR, ATRAID, ATRIP, ATRN, ATRNL1, ATRX, ATXN1, ATXN10, ATXN1L, ATXN2, ATXN2L,
ATXN3, ATXN7, ATXN7L1, ATXN7L2, ATXN7L3, ATXN7L3B, AUH, AUNIP, AUP1, AURKA, AURKAIP1, AURKB, AUTS2, AVEN, AVIL, AVL9, AVPI1, AVPR1A, AVPR1B, AVPR2, AXDND1, AXIN1, AXIN2, AXL, AZGP1,
AZI2, AZIN1, AZIN2, AZU1, B2M, B3GALNT1, B3GALNT2, B3GALT2, B3GALT4, B3GALT6, B3GAT1, B3GAT2, B3GAT3, B3GLCT, B3GNT2, B3GNT3, B3GNT4, B3GNT5, B3GNT7, B3GNT8, B3GNT9, B4GALNT1, B4GALNT4, B4GALT1, B4GALT2,
B4GALT3, B4GALT4, B4GALT5, B4GALT6, B4GALT7, B4GAT1, B9D1, B9D2, BAALC, BABAM1, BABAM2, BACE1, BACE2, BACH1, BACH2, BAD, BAG1, BAG2, BAG3, BAG4, BAG5, BAG6, BAHCC1, BAHD1, BAIAP2,
BAIAP2L1, BAIAP2L2, BAIAP3, BAK1, BAMBI, BANF1, BANK1, BANP, BAP1, BAP18, BARD1, BARHL1, BARHL2, BARX1, BARX2, BASP1, BATF, BATF2, BATF3, BAX, BAZ1A, BAZ1B, BAZ2A, BAZ2B, BBC3,
BBIP1, BBLN, BBOF1, BBOX1, BBS1, BBS10, BBS12, BBS2, BBS4, BBS5, BBS7, BBS9, BBX, BCAM, BCAN, BCAP29, BCAP31, BCAR1, BCAR3, BCAS1, BCAS2, BCAS3, BCAS4, BCAT1, BCAT2,
BCCIP, BCDIN3D, BCHE, BCKDHA, BCKDHB, BCKDK, BCL10, BCL11A, BCL11B, BCL2, BCL2A1, BCL2L1, BCL2L11, BCL2L12, BCL2L13, BCL2L14, BCL2L15, BCL2L2, BCL3, BCL6, BCL6B, BCL7A, BCL7B, BCL7C, BCL9,
BCL9L, BCLAF1, BCO2, BCOR, BCORL1, BCR, BCS1L, BDH1, BDH2, BDKRB1, BDKRB2, BDNF, BDP1, BEAN1, BECN1, BEND3, BEND5, BEND6, BEND7, BEST1, BEST3, BET1, BET1L, BEX2, BEX3,
BEX4, BFAR, BFSP1, BFSP2, BGLAP, BHLHA9, BHLHE23, BHLHE40, BHLHE41, BHMT, BHMT2, BICC1, BICD1, BICD2, BICDL1, BICDL2, BICRA, BICRAL, BID, BIK, BIN1, BIN3, BIRC2, BIRC3, BIRC5,
BIRC6, BIRC7, BIVM, BIVM-ERCC5, BKGD, BLACE, BLCAP, BLM, BLMH, BLNK, BLOC1S1, BLOC1S2, BLOC1S3, BLOC1S4, BLOC1S5, BLOC1S5-TXNDC5, BLOC1S6, BLTP1, BLTP2, BLTP3A, BLTP3B, BLVRA, BLVRB, BLZF1, BMAL1,
BMAL2, BMF, BMI1, BMP1, BMP2, BMP2K, BMP3, BMP4, BMP5, BMP6, BMP7, BMP8A, BMP8B, BMPER, BMPR1A, BMPR1B, BMPR2, BMS1, BMX, BNC1, BNC2, BNIP1, BNIP2, BNIP3, BNIP3L,
BNIPL, BOC, BOD1, BOD1L1, BOK, BOLA1, BOLA3, BOLL, BOP1, BORA, BORCS5, BORCS6, BORCS7, BORCS7-ASMT, BORCS8, BPGM, BPHL, BPIFB2, BPNT1, BPNT2, BPTF, BRAF, BRAP, BRAT1, BRCA1,
BRCA2, BRCC3, BRD1, BRD10, BRD2, BRD3, BRD3OS, BRD4, BRD7, BRD8, BRD9, BRF1, BRF2, BRI3, BRI3BP, BRICD5, BRINP1, BRINP2, BRINP3, BRIP1, BRIX1, BRK1, BRME1, BRMS1, BRMS1L,
BROX, BRPF1, BRPF3, BRSK1, BRSK2, BRWD1, BRWD3, BSCL2, BSDC1, BSG, BSN, BSND, BSPRY, BST1, BST2, BSX, BTAF1, BTBD1, BTBD10, BTBD17, BTBD19, BTBD2, BTBD3, BTBD6, BTBD7,
BTBD8, BTBD9, BTC, BTD, BTF3, BTF3L4, BTG1, BTG2, BTG3, BTK, BTN2A2, BTN3A1, BTN3A3, BTRC, BUB1, BUB1B, BUB3, BUD13, BUD23, BUD31, BYSL, BZW1, BZW2, C10orf143, C10orf53,
C10orf55, C10orf67, C11orf16, C11orf21, C11orf24, C11orf52, C11orf65, C11orf68, C11orf71, C11orf86, C11orf87, C11orf91, C11orf96, C11orf97, C11orf98, C12orf42, C12orf43, C12orf56, C12orf57, C12orf60, C12orf71, C12orf76, C14orf119, C14orf132, C14orf39,
C14orf93, C15orf40, C15orf61, C15orf62, C16orf46, C16orf86, C16orf89, C16orf95, C17orf100, C17orf107, C17orf113, C17orf58, C17orf67, C17orf75, C17orf78, C18orf21, C18orf32, C18orf54, C19orf12, C19orf18, C19orf25, C19orf33, C19orf38, C19orf44, C19orf47,
C19orf48P, C19orf53, C19orf67, C19orf73, C19orf81, C19orf84, C19orf85, C1D, C1GALT1, C1GALT1C1, C1GALT1C1L, C1orf105, C1orf115, C1orf116, C1orf122, C1orf141, C1orf159, C1orf167, C1orf174, C1orf198, C1orf21, C1orf210, C1orf216, C1orf232, C1orf35,
C1orf50, C1orf52, C1orf53, C1orf54, C1orf56, C1orf74, C1orf87, C1orf94, C1QBP, C1QC, C1QL1, C1QL2, C1QL4, C1QTNF12, C1QTNF2, C1QTNF5, C1QTNF6, C1QTNF9, C1R, C1RL, C1S, C2, C20orf141, C20orf203, C20orf204,
C20orf96, C21orf58, C21orf91, C22orf15, C22orf23, C22orf39, C22orf46P, C2CD2, C2CD2L, C2CD3, C2CD4A, C2CD4B, C2CD4C, C2CD5, C2orf15, C2orf42, C2orf68, C2orf69, C2orf72, C2orf76, C2orf81, C2orf92, C3, C3orf18, C3orf38,
C3orf52, C3orf62, C3orf70, C3orf80, C3orf86P, C4BPB, C4orf33, C4orf36, C4orf46, C4orf50, C4orf51, C5, C5AR1, C5AR2, C5orf15, C5orf22, C5orf24, C5orf34, C5orf47, C5orf52, C5orf58, C5orf63, C6orf118, C6orf120, C6orf132,
C6orf136, C6orf141, C6orf15, C6orf47, C6orf52, C6orf58, C6orf62, C6orf89, C7orf25, C7orf57, C8G, C8orf33, C8orf34, C8orf44, C8orf48, C8orf58, C8orf76, C8orf82, C8orf88, C9, C9orf40, C9orf43, C9orf72, C9orf78, C9orf85,
CA10, CA11, CA12, CA13, CA14, CA2, CA4, CA5A, CA5B, CA8, CA9, CAAP1, CAB39, CAB39L, CABCOCO1, CABIN1, CABLES1, CABLES2, CABP1, CABYR, CACFD1, CACHD1, CACNA1A, CACNA1C, CACNA1D,
CACNA1F, CACNA1G, CACNA1H, CACNA1S, CACNA2D1, CACNA2D3, CACNA2D4, CACNB1, CACNB2, CACNB3, CACNB4, CACNG2, CACNG4, CACNG6, CACNG7, CACNG8, CACTIN, CACUL1, CACYBP, CAD, CADM1, CADM2, CADM3, CADM4, CADPS,
CADPS2, CAGE1, CALB1, CALB2, CALCA, CALCB, CALCOCO1, CALCOCO2, CALCR, CALCRL, CALD1, CALHM2, CALHM3, CALHM5, CALHM6, CALM1, CALM2, CALM3, CALML4, CALML5, CALN1, CALR, CALR3, CALU, CALY,
CAMK1, CAMK1D, CAMK1G, CAMK2A, CAMK2D, CAMK2G, CAMK2N1, CAMK2N2, CAMK4, CAMKK1, CAMKK2, CAMKMT, CAMLG, CAMP, CAMSAP1, CAMSAP2, CAMSAP3, CAMTA1, CAMTA2, CAND1, CAND2, CANT1, CANX, CAP1, CAP2,
CAPG, CAPN1, CAPN10, CAPN11, CAPN12, CAPN14, CAPN15, CAPN2, CAPN3, CAPN5, CAPN7, CAPN8, CAPNS1, CAPRIN1, CAPRIN2, CAPS, CAPS2, CAPSL, CAPZA1, CAPZA2, CAPZB, CARD10, CARD14, CARD19, CARD8,
CARD9, CARF, CARHSP1, CARINH, CARM1, CARMIL1, CARMIL2, CARMIL3, CARNMT1, CARS1, CARS2, CARTPT, CASC3, CASD1, CASK, CASKIN1, CASKIN2, CASP10, CASP2, CASP3, CASP4, CASP6, CASP7, CASP8, CASP9,
CASQ1, CASQ2, CAST, CASTOR1, CASTOR2, CASTOR3P, CASZ1, CAT, CATIP, CATSPER1, CATSPER2, CATSPER4, CATSPERD, CATSPERE, CATSPERG, CATSPERQ, CATSPERZ, CAV1, CAV2, CAVIN1, CAVIN2, CAVIN3, CBARP, CBFA2T2, CBFA2T3,
CBFB, CBL, CBLB, CBLC, CBLIF, CBLL1, CBLN1, CBLN2, CBLN3, CBR1, CBR3, CBR4, CBX1, CBX2, CBX3, CBX4, CBX5, CBX6, CBX7, CBX8, CBY1, CC2D1A, CC2D1B, CC2D2A, CC2D2B,
CCAR1, CCAR2, CCBE1, CCDC102A, CCDC102B, CCDC106, CCDC107, CCDC110, CCDC112, CCDC116, CCDC117, CCDC12, CCDC120, CCDC121, CCDC122, CCDC124, CCDC125, CCDC126, CCDC127, CCDC13, CCDC134, CCDC136, CCDC137, CCDC138, CCDC14,
CCDC142, CCDC144NL, CCDC146, CCDC148, CCDC149, CCDC15, CCDC150, CCDC152, CCDC157, CCDC159, CCDC160, CCDC163, CCDC167, CCDC169, CCDC170, CCDC171, CCDC174, CCDC175, CCDC177, CCDC179, CCDC18, CCDC180, CCDC181, CCDC183, CCDC184,
CCDC186, CCDC191, CCDC192, CCDC194, CCDC197, CCDC198, CCDC200, CCDC22, CCDC24, CCDC25, CCDC27, CCDC28A, CCDC28A-AS1, CCDC28B, CCDC3, CCDC30, CCDC32, CCDC33, CCDC34, CCDC38, CCDC39, CCDC40, CCDC42, CCDC43, CCDC47,
CCDC50, CCDC51, CCDC57, CCDC59, CCDC6, CCDC60, CCDC61, CCDC62, CCDC63, CCDC66, CCDC68, CCDC69, CCDC7, CCDC71, CCDC71L, CCDC73, CCDC74A, CCDC74B, CCDC77, CCDC78, CCDC8, CCDC80, CCDC81, CCDC82, CCDC83,
CCDC85A, CCDC85B, CCDC85C, CCDC86, CCDC87, CCDC88A, CCDC88B, CCDC88C, CCDC89, CCDC9, CCDC90B, CCDC91, CCDC92, CCDC93, CCDC97, CCDC9B, CCER2, CCHCR1, CCKBR, CCL15, CCL15-CCL14, CCL2, CCL20, CCL23, CCL25,
CCL26, CCL27, CCL28, CCL7, CCM2, CCM2L, CCN1, CCN2, CCN3, CCN5, CCN6, CCNA1, CCNA2, CCNB1, CCNB1IP1, CCNB2, CCNB3, CCNC, CCND1, CCND2, CCND3, CCNDBP1, CCNE1, CCNE2, CCNF,
CCNG1, CCNG2, CCNH, CCNI, CCNI2, CCNJ, CCNJL, CCNK, CCNL1, CCNL2, CCNO, CCNP, CCNQ, CCNT1, CCNT2, CCNY, CCNYL1, CCP110, CCPG1, CCR1, CCR10, CCR2, CCR3, CCR7, CCRL2,
CCS, CCSAP, CCSER1, CCSER2, CCT2, CCT3, CCT4, CCT5, CCT6A, CCT6B, CCT7, CCT8, CCT8L2, CCZ1, CCZ1B, CD109, CD14, CD151, CD163L1, CD164, CD164L2, CD177, CD19, CD209, CD22,
CD24, CD247, CD248, CD274, CD276, CD2AP, CD2BP2, CD300A, CD300LG, CD302, CD320, CD36, CD37, CD38, CD3E, CD40, CD44, CD46, CD47, CD55, CD58, CD59, CD6, CD63, CD68,
CD69, CD7, CD70, CD72, CD79B, CD80, CD81, CD82, CD83, CD8A, CD9, CD93, CD99, CD99L2, CDA, CDADC1, CDAN1, CDC123, CDC14A, CDC14B, CDC16, CDC20, CDC20B, CDC23, CDC25A,
CDC25B, CDC25C, CDC26, CDC27, CDC34, CDC37, CDC37L1, CDC40, CDC42, CDC42BPA, CDC42BPB, CDC42BPG, CDC42EP1, CDC42EP2, CDC42EP3, CDC42EP4, CDC42EP5, CDC42SE1, CDC42SE2, CDC45, CDC50A, CDC50B, CDC5L, CDC6, CDC7,
CDC73, CDCA2, CDCA3, CDCA4, CDCA5, CDCA7, CDCA7L, CDCA8, CDCP1, CDH1, CDH11, CDH13, CDH15, CDH2, CDH20, CDH22, CDH23, CDH24, CDH26, CDH3, CDH4, CDH5, CDH8, CDH9, CDHR1,
CDHR2, CDHR3, CDIN1, CDIP1, CDIPT, CDK1, CDK10, CDK11A, CDK11B, CDK12, CDK13, CDK14, CDK16, CDK17, CDK18, CDK19, CDK2, CDK20, CDK2AP1, CDK2AP2, CDK3, CDK4, CDK5, CDK5R1, CDK5R2,
CDK5RAP1, CDK5RAP2, CDK5RAP3, CDK6, CDK7, CDK8, CDK9, CDKAL1, CDKL1, CDKL2, CDKL3, CDKL4, CDKL5, CDKN1A, CDKN1B, CDKN1C, CDKN2A, CDKN2AIP, CDKN2B, CDKN2C, CDKN2D, CDKN3, CDNF, CDON, CDPF1,
CDR2, CDR2L, CDS1, CDS2, CDT1, CDV3, CDYL, CDYL2, CEACAM1, CEACAM19, CEACAM21, CEACAM3, CEACAM5, CEACAM7, CEBPA, CEBPB, CEBPD, CEBPE, CEBPG, CEBPZ, CEBPZOS, CECR2, CELA2B, CELF1, CELF2,
CELF3, CELF4, CELF5, CELF6, CELSR1, CELSR2, CELSR3, CEMIP, CEMIP2, CEMP1, CENATAC, CEND1, CENPA, CENPB, CENPBD1P, CENPC, CENPE, CENPF, CENPH, CENPI, CENPK, CENPL, CENPM, CENPN, CENPO,
CENPP, CENPQ, CENPS, CENPS-CORT, CENPT, CENPU, CENPV, CENPW, CENPX, CEP104, CEP112, CEP120, CEP126, CEP128, CEP131, CEP135, CEP15, CEP152, CEP162, CEP164, CEP170, CEP170B, CEP19, CEP192, CEP20,
CEP250, CEP290, CEP295, CEP295NL, CEP350, CEP41, CEP43, CEP44, CEP55, CEP57, CEP57L1, CEP63, CEP68, CEP70, CEP72, CEP76, CEP78, CEP83, CEP85, CEP85L, CEP89, CEP95, CEP97, CEPT1, CERCAM,
CERK, CERKL, CERS1, CERS2, CERS5, CERS6, CERT1, CES1, CES2, CES3, CES4A, CES5A, CETN2, CETN3, CFAP100, CFAP119, CFAP126, CFAP141, CFAP144, CFAP157, CFAP161, CFAP184, CFAP20, CFAP206, CFAP20DC,
CFAP210, CFAP221, CFAP251, CFAP263, CFAP276, CFAP298, CFAP298-TCP10L, CFAP299, CFAP300, CFAP36, CFAP410, CFAP418, CFAP43, CFAP44, CFAP45, CFAP46, CFAP47, CFAP52, CFAP53, CFAP54, CFAP57, CFAP58, CFAP61, CFAP65, CFAP68,
CFAP69, CFAP70, CFAP73, CFAP74, CFAP77, CFAP90, CFAP91, CFAP92, CFAP95, CFAP96, CFAP97, CFAP97D1, CFAP99, CFB, CFD, CFDP1, CFI, CFL1, CFL2, CFLAR, CFTR, CGAS, CGB7, CGGBP1, CGN,
CGNL1, CGREF1, CGRRF1, CH25H, CHAC1, CHAC2, CHAD, CHADL, CHAF1A, CHAF1B, CHAMP1, CHAT, CHCHD1, CHCHD10, CHCHD2, CHCHD3, CHCHD4, CHCHD5, CHCHD6, CHCHD7, CHCT1, CHD1, CHD1L, CHD2, CHD3,
CHD4, CHD5, CHD6, CHD7, CHD8, CHD9, CHDH, CHEK1, CHEK2, CHERP, CHFR, CHGA, CHGB, CHIA, CHIC1, CHIC2, CHID1, CHIT1, CHKA, CHKB, CHKB-CPT1B, CHL1, CHLSN, CHM, CHML,
CHMP1A, CHMP1B, CHMP2A, CHMP2B, CHMP3, CHMP4A, CHMP4B, CHMP4C, CHMP5, CHMP6, CHMP7, CHN1, CHN2, CHORDC1, CHP1, CHPF, CHPF2, CHPT1, CHRAC1, CHRD, CHRM1, CHRM4, CHRNA1, CHRNA10, CHRNA3,
CHRNA4, CHRNA5, CHRNA7, CHRNA9, CHRNB1, CHRNB2, CHRNB3, CHRNB4, CHRND, CHRNE, CHRNG, CHST10, CHST11, CHST12, CHST13, CHST14, CHST15, CHST2, CHST3, CHST6, CHST7, CHST8, CHSY1, CHSY3, CHTF18,
CHTF8, CHTOP, CHUK, CHURC1, CHURC1-FNTB, CIAO1, CIAO2A, CIAO2B, CIAO3, CIAPIN1, CIART, CIB1, CIB2, CIB4, CIBAR1, CIBAR2, CIC, CIDEA, CIDEB, CIITA, CILK1, CILP2, CIMAP1B, CIMAP1C, CIMAP3,
CIMIP1, CIMIP2C, CIMIP5, CIMIP6, CIMIP7, CINP, CIP2A, CIPC, CIRBP, CIROZ, CIRSR, CISD1, CISD2, CISD3, CISH, CIT, CITED1, CITED2, CITED4, CIZ1, CKAP2, CKAP2L, CKAP4, CKAP5, CKB,
CKLF, CKLF-CMTM1, CKMT2, CKS1B, CKS2, CLASP1, CLASP2, CLASRP, CLBA1, CLC, CLCC1, CLCF1, CLCN2, CLCN3, CLCN4, CLCN5, CLCN6, CLCN7, CLCNKA, CLCNKB, CLDN1, CLDN10, CLDN11, CLDN12, CLDN16,
CLDN19, CLDN20, CLDN22, CLDN23, CLDN24, CLDN25, CLDN3, CLDN5, CLDN6, CLDN7, CLDN9, CLDND1, CLDND2, CLEC10A, CLEC11A, CLEC12A, CLEC14A, CLEC16A, CLEC17A, CLEC19A, CLEC1A, CLEC2D, CLEC4A, CLEC4D, CLEC9A,
CLGN, CLHC1, CLIC1, CLIC2, CLIC3, CLIC4, CLIC6, CLINT1, CLIP1, CLIP2, CLIP3, CLIP4, CLK1, CLK2, CLK3, CLK4, CLMB, CLMP, CLN3, CLN5, CLN6, CLN8, CLNK, CLNS1A, CLOCK,
CLP1, CLPB, CLPP, CLPS, CLPSL2, CLPTM1, CLPTM1L, CLPX, CLRN3, CLSPN, CLSTN1, CLSTN2, CLSTN3, CLTA, CLTB, CLTC, CLTCL1, CLU, CLUH, CLUL1, CLVS2, CLXN, CLYBL, CMAS, CMBL,
CMC1, CMC2, CMC4, CMIP, CMPK1, CMPK2, CMSS1, CMTM2, CMTM3, CMTM4, CMTM7, CMTM8, CMTR1, CMTR2, CMYA5, CNBD2, CNBP, CNDP1, CNDP2, CNEP1R1, CNGA1, CNGA3, CNGA4, CNGB1, CNIH1,
CNIH2, CNIH3, CNIH4, CNKSR1, CNKSR2, CNKSR3, CNMD, CNN1, CNN2, CNN3, CNNM1, CNNM2, CNNM3, CNNM4, CNOT1, CNOT10, CNOT11, CNOT12, CNOT2, CNOT3, CNOT4, CNOT6, CNOT6L, CNOT7, CNOT8,
CNOT9, CNP, CNPPD1, CNPY2, CNPY3, CNPY4, CNR1, CNRIP1, CNST, CNTD1, CNTFR, CNTLN, CNTN1, CNTN4, CNTN5, CNTNAP1, CNTNAP2, CNTNAP3B, CNTNAP5, CNTRL, CNTROB, COA1, COA3, COA4, COA5,
COA6, COA7, COA8, COASY, COBL, COBLL1, COCH, COG1, COG2, COG3, COG4, COG5, COG6, COG7, COG8, COIL, COL10A1, COL11A1, COL11A2, COL12A1, COL13A1, COL14A1, COL16A1, COL17A1, COL18A1,
COL19A1, COL1A1, COL1A2, COL20A1, COL22A1, COL23A1, COL24A1, COL26A1, COL27A1, COL28A1, COL2A1, COL3A1, COL4A1, COL4A2, COL4A3, COL4A4, COL4A5, COL4A6, COL5A1, COL5A2, COL5A3, COL6A1, COL6A2, COL6A3, COL6A5,
COL7A1, COL8A1, COL8A2, COL9A1, COL9A2, COL9A3, COLEC10, COLEC11, COLGALT1, COLGALT2, COLQ, COMMD1, COMMD10, COMMD2, COMMD3, COMMD3-BMI1, COMMD4, COMMD5, COMMD6, COMMD7, COMMD8, COMMD9, COMT, COMTD1, COP1,
COPA, COPB1, COPB2, COPE, COPG1, COPG2, COPRS, COPS2, COPS3, COPS4, COPS5, COPS6, COPS7A, COPS7B, COPS8, COPS9, COPZ1, COPZ2, COQ10A, COQ10B, COQ2, COQ3, COQ4, COQ5, COQ6,
COQ7, COQ8A, COQ8B, COQ9, CORO1A, CORO1B, CORO1C, CORO2A, CORO2B, CORO6, CORO7, CORO7-PAM16, COTL1, COX10, COX11, COX14, COX15, COX16, COX17, COX18, COX19, COX20, COX4I1, COX5A, COX5B,
COX6A1, COX6B1, COX6C, COX7A1, COX7A2, COX7A2L, COX7B, COX7B2, COX7C, COX8A, COXFA4, COXFA4L2, COXFA4L3, CP, CPA4, CPAMD8, CPAP, CPD, CPE, CPEB1, CPEB2, CPEB3, CPEB4, CPED1, CPLANE1,
CPLANE2, CPLX1, CPLX2, CPLX3, CPM, CPN1, CPN2, CPNE1, CPNE2, CPNE3, CPNE4, CPNE5, CPNE6, CPNE7, CPNE8, CPNE9, CPOX, CPPED1, CPQ, CPS1, CPSF1, CPSF2, CPSF3, CPSF4, CPSF4L,
CPSF6, CPSF7, CPT1A, CPT1C, CPT2, CPTP, CPVL, CPXM1, CPZ, CR1L, CR2, CRABP2, CRACD, CRACDL, CRACR2A, CRACR2B, CRADD, CRAMP1, CRAT, CRB2, CRB3, CRBN, CRCP, CREB1, CREB3,
CREB3L1, CREB3L2, CREB3L4, CREB5, CREBBP, CREBL2, CREBRF, CREBZF, CREG1, CREG2, CRELD1, CRELD2, CREM, CRH, CRHR1, CRHR2, CRIM1, CRIP1, CRIP2, CRIP3, CRIPAK, CRIPT, CRIPTO, CRISP3, CRISPLD1,
CRISPLD2, CRK, CRKL, CRLF1, CRLF3, CRLS1, CRMP1, CRNKL1, CROCC, CROCC2, CROT, CRPPA, CRTAC1, CRTAP, CRTC1, CRTC2, CRTC3, CRX, CRY1, CRY2, CRYAB, CRYBA2, CRYBG1, CRYBG2, CRYBG3,
CRYGC, CRYGS, CRYL1, CRYM, CRYZ, CRYZL1, CS, CSAD, CSAG1, CSDE1, CSE1L, CSF1, CSF1R, CSF2RA, CSF3, CSGALNACT1, CSGALNACT2, CSHL1, CSK, CSKMT, CSMD1, CSMD2, CSMD3, CSNK1A1, CSNK1D,
CSNK1E, CSNK1G1, CSNK1G2, CSNK1G3, CSNK2A1, CSNK2A2, CSNK2B, CSPG4, CSPG5, CSPP1, CSRNP1, CSRNP2, CSRNP3, CSRP1, CSRP2, CST11, CST3, CST6, CSTB, CSTF1, CSTF2, CSTF2T, CSTF3, CSTPP1, CT62,
CTBP1, CTBP2, CTBS, CTC1, CTCF, CTCFL, CTDNEP1, CTDP1, CTDSP1, CTDSP2, CTDSPL, CTDSPL2, CTF1, CTH, CTHRC1, CTIF, CTNNA1, CTNNA2, CTNNAL1, CTNNB1, CTNNBIP1, CTNNBL1, CTNND1, CTNND2, CTNS

Transcription factor: SIN3A (SIN3 transcription regulator family member A)
